Tumor-Associated Vasculature
Homo sapiens, Enrichr library DisGeNET

Set type: genes associated with a disease
Resource: https://www.disgenet.org

Genes (52):
F3, EGFR, PLG, PECAM1, CD248, CD34, CYP24A1, RIPK1, ATF3, MAP3K7, FLI1, CXCL16, CXCL12, ACKR3, GNE, FOLH1, AQP1, UQCRFS1, ABCA1, FGF13, TRIM27, HDGF, KNG1, SELE, TNF,
SERPINC1, ITGAV, EML5, CD276, AIMP1, ITGA5, RALBP1, IL6, ANPEP, FPR2, EML2, FGF2, F7, SERPINF1, KDR, IL6R, LRPPRC, FN1, COL18A1, ENG, NR2C2, TNC, ANTXR1, VEGFA, THBS1,
IL6ST, AIM2
